# Fetal Development-L1-Photoreceptor Cells

Organism: Homo sapiens
Source: Enrichr library Azimuth 2023
Set type: marker genes of a cell type
Resource: https://azimuth.hubmapconsortium.org/

Genes (9):
- MARCHF1 (membrane associated ring-CH-type finger 1)
- SYT1 (synaptotagmin 1)
- FSTL5 (follistatin like 5)
- EYS (EGF-like photoreceptor maintenance factor)
- GALNT13 (polypeptide N-acetylgalactosaminyltransferase 13)
- RORB (RAR related orphan receptor B)
- CADPS (calcium dependent secretion activator)
- MPPED2 (metallophosphoesterase domain containing 2)
- ZNF385B (zinc finger protein 385B)
